Organism: Mus musculus
Source: DIANA-TarBase v9

Targets supported by HITS-CLIP (1):
- Washc1 (WASH complex subunit 1)

microRNA: mmu-miR-7222-3p
